USO1 (Saccharomyces cerevisiae): relations recorded in curated interaction databases

USO1 interacts with CCR4 (BioGRID) [PMID 29158339]; CCT4 (IntAct) [PMID 19536198]; CCT8 (IntAct) [PMID 19536198]; CPA1 (IntAct) [PMID 16429126]; CPA2 (IntAct) [PMID 16429126]; ENO2 (BioGRID) [PMID 22940862]; HAT1 (IntAct) [PMID 16429126]; IDI1 (IntAct/BioGRID) [PMID 18467557]; IMD3 (IntAct) [PMID 16429126]; MDM1 (BioGRID) [PMID 22875988]; MDN1 (IntAct) [PMID 16429126]; MRPL23 (IntAct) [PMID 16429126]; PRO1 (IntAct) [PMID 16429126]; PSD2 (IntAct) [PMID 16429126]; PWP1 (IntAct) [PMID 16429126]; RFC1 (IntAct) [PMID 16429126]; RFC2 (IntAct) [PMID 16429126]; RFC3 (IntAct) [PMID 16429126]; RFC4 (IntAct) [PMID 16429126]; RFC5 (IntAct) [PMID 16429126]; RPL10 (IntAct) [PMID 16429126]; RPL38 (IntAct) [PMID 16429126]; SSA1 (IntAct/BioGRID) [PMID 19536198, 22940862]; SSA2 (IntAct) [PMID 16429126, 19536198]; TOM1 (BioGRID) [PMID 27552055].
USO1 interacts with VAC14 (IntAct) [PMID 16429126].